ADAD2
Homo sapiens, miEAA, miRTarBase mature

microRNAs (2):
hsa-miR-16-5p hsa-miR-18a-3p
